# ZNF333 (zinc finger protein 333)

Organism: Homo sapiens
Source: ChEA3 tissue library, lymphatic
Content: genes co-expressed with the factor in samples of this tissue

Co-expressed genes (300):
N4BP2L2, GPR83, CEP43, PAN3, LDHAL6CP, ZNF37BP, HTN3, XKR6, SLC24A2, SPATA17, POU5F2, SHPRH, NABP1, ZNF493, PPIAL4G, YAF2, TTC17, KCNV1, MIDEAS, IARS2P1, REXO1L1P, SLITRK2, ZKSCAN3, USP15, TMEM78,
PHYKPL, SLC3A1, NPIPB9, TSSC2, RHD, WDFY2, ZNF66, LRRC69, BTN3A2, TRAF5, PLEKHA3, PGBD2, RP11-454F8.2, NHLRC3, ZNF674, TCEANC, CACNA1A, NBPF2P, USP8, RNPC3, EPPIN, C2orf81, ARL17B, RP11-111M22.2, MYLK3,
ANKRD12, CENPC, AFF3, PARP11, MPV17L, ZNF573, PDE6A, PNISR, AC000367.1, PPP5D1P, NKTR, HNRNPA1P54, AC008565.1, ZNF224, CARD8, WFDC11, ZNF7, SLIRP-OT1, RIPOR2, ZNF660, PCDHB1, RP11-2J18.1, B3GAT2, SLC16A7, CD47,
ELMO1, FOXL2NB, EFHC1, ANKRD44, BCDIN3D, SP100, DDHD1, WDR17, GABRG3, ITFG2, RP11-16E23.4, KDM4C, MINAR2, CFAP97D1, MOGAT3, PABPC1P11, ZNF302, ATAD2B, HTATSF1P1, ATF7IP, AC008072.1, EPC1, SENP7, CYB5R4, RP11-38O23.4,
AMN1, HECTD4, C11orf65, ZNF800, ARMC2, RAB11FIP1P1, RABGAP1L, CCDC90B, FAM221A, VRK3, ZNF100, YIPF4, MYADML, BTBD7P1, LINC02898, DMTF1, TECRL, ZNF121, RP11-113I24.1, GVINP1, FBXO48, AIPL1, CTD-2179L22.1, KLLN, SP110,
SHOX, GPALPP1, AMER3, FGF23, CRB1, NPM1P40, RSRP1, NOS1, ZNF585A, RP11-123C21.2, ITSN2, TRIM13, KCNJ3, CCDC144CP, SYNRG, SAG, BSND, KCNJ15, CCDC91, NANOG, OR7E94P, METTL21A, EEF1A1P3, SUCLG2P4, KCNA7,
APOBEC3D, TEX35, NUTM2G, PCDHA9, L2HGDH, ZMYM6, ARHGAP15, SMPD4P1, RPS6P20, ANKRD10, CRYBB2P1, LRRTM4, HS3ST1, MSANTD1, TRMT10B, CHRM5, GADL1, RHOXF2B, LRTM1, ZNF26, MAP3K15, ZDHHC15, CCDC144A, ZNF233, RAD17P2,
CCDC122, LCMT2, CTC-281F24.3, RP11-362F19.2, CYB5R5, MON2, RP11-346I3.2, CYSLTR1, FAM76A, SZT2, VTI1A, SECISBP2, RPL32P3, CCR6, GPR85, DNAJC16, PLEKHM1P1, RBM39, SON, RP11-402K9.1, ALG13, RGR, GIT2, PCDHA4, RP11-307A17.2,
RBFOX3, DPH6, ZNF670-ZNF695, ZSCAN30, MTND4P30, SPINK9, B3GALT4, CLNK, HSPBAP1, KAT7, GS1-124K5.2, SREK1, ZNF546, MBD5, RP3-499B10.3, TTC14, CDH8, SHISA9, ST8SIA1, SINHCAFP3, GPM6A, RP11-705C15.2, ZNF793, ZNF559, SLC25A48,
NEK8, ATM, ZNF527, DDX50P1, SCAND2P, AC016712.1, EPS15P1, KIF6, SETDB2, LRAT, RP11-278C7.1, GBP1P1, YWHAQP5, WDPCP, PRRG3, NEUROD2, CTD-2521M24.4, NTNG1, NCALD, DISP2, SCML4, SHISAL2A, CYP4F8, GALR1, RP11-44M6.3,
RGPD5, PRORSD1P, RPS6KA6, TUBGCP4, CORIN, DOCK8, SLC14A2, AC010886.2, LRRC37A2, SPG11, EFCAB5, ZNF688, AK9, SVOP, NBR2, PDE11A, ZNG1E, WDR93, BAZ2B, LYPD4, RP11-317B3.2, ORC6, SH2D3A, ETF1P2, ZNG1C,
TBCK, SCIN, XAF1, KCNJ2, NCOR1, C8orf44, IL16, BLTP1, AC006509.7, HEPACAM, UQCRHL, SENP5, HAP1, MAST3, C2CD3, SULT1C5P, CRBN, GTF2H5, TNFSF13B, BORCS8, PATE4, RP11-10O17.1, MAFF, INPP5B, ZC3H11D
